Relations of Homo sapiens TRAM2-AS1 in curated interaction databases, through Pathway Commons

TRAM2-AS1 interacts with DDX39A (BioGRID) [PMID 32393512].